# Polycystic Kidney - Body Part

Organism: Homo sapiens
Source: Harmonizome dataset DisGeNET Gene-Disease Associations
Set type: disease
Association: gene-disease associations curated from genetic association studies
Measurement: genetic association by data aggregation from genome-wide association and other genetic association studies

Genes (53):
MXI1, EPO, MKS1, TSC2, DNAJB11, HDAC6, CFTR, ARG1, MAPK7, CDC25A, CENPV, GLI3, PKD1, OFD1, PRKD1, TRAF3, DCTN3, NEK8, PHB2, ELMO1, MAP2K5, TMEM130, PKD2, CHP1, GLI1,
GLI2, BUB1B, PPARA, AQP11, PRKCSH, PKHD1, HNF1B, BIRC6, IFT140, RCC1, GLIS3, BICC1, FNIP2, PROM1, TUBA1B, ZMYND10, STAT3, CASR, INPP5E, SCT, DYNC1H1, AQP1, PTGS2, TSC1, FGF7,
SEC63, NOTCH2, NPTX2

Link: https://www.disgenet.org/browser/0/1/0/C1567435
